Organism: Homo sapiens
Source: Harmonizome dataset GeneRIF Biological Term Annotations
Set type: biological term
Association: gene-biological term associations from literature-supported statements describing functions of genes
Measurement: association by literature curation

Genes (7):
F5, FERMT1, GRM1, MKI67, MTHFR, PITX1, SHOX

Gene list: extremities
